Organism: Homo sapiens
Source: Harmonizome dataset Allen Brain Atlas Prenatal Human Brain Tissue Gene Expression Profiles
Set type: tissue
Association: gene-tissue associations by differential expression of gene across tissues
Measurement: gene expression by microarray

High expression (1641):
HOXA2 SCX APOL4 S100A2 ROBO3 AKAP6 COPA NHLH1 NHLH2 NOXO1 RGMB JUND CRLF3 CNTN2 ZNF407-AS1 LOC727799 RBM3 ROR2 DEPDC7 BCL2L11 ZNF280C PSMA7 PCBP4 MICALL2 RLIM
HEY1 ADAMTS4 M6PR TSHZ1 CYYR1 CARHSP1 UBE2NL DNAAF2 INO80C HOXB3 KIAA2013 CCER2 FANCF DCP1A HDAC8 GLCE CRLF1 GALNT7 RLIMP3 IFNGR1 GSE1 DCC AP3M1 CA14 SINHCAF
ATXN7L2 SLC6A10P LNPK PRELID3B POTEF NKAIN1 MAP3K1 FRMD4A NPC1L1 CRIP2 CRABP1 SEMA6A SHF PIGH NABP1 NRCAM PLEKHO2 INTS8 SLC25A16 PRTFDC1 PTMA SOWAHC BID BEND3 NOTUM
CCSER2 BCAR1 ATP6V1G1 LOC441454 CDK5RAP3 MYO1B STAM RNF122 SPX CDC34 SYT11 DHRS9 C6orf62 C14orf93 SLC6A8 KLHL35 SLC25A25 TCF4 ZNF536 ELAVL4 GZF1 BARHL1 POU4F2 BAHD1 THSD7A
LEFTY2 PCDHB7 TRIP4 PDCL3 XBP1 TBC1D19 DKKL1 DDX52 LOC100289026 PPP1R2 SRSF3 IGFBPL1 DYNLT1 KLHL24 NTMT1 TAGLN3 CEP68 IL10 SAMD11 RHOBTB3 LMO2 HDAC2 HOXA-AS2 BKGD RBP1
SKIC8 MFNG CDYL TSEN15 IGDCC3 SUMO2 AXIN2 SPON2 HOXB2 PDE9A ELN FLNC CSNK2A1 TNPO1 PACRGL MRPL54 WDFY3-AS2 ZCCHC4 UBQLN1 C3orf70 WRN HOXA3 TASOR2 OLIG3 MAP3K13
DLL3 PDCD7 CASC15 MAP6 LPAR3 ANKRD13A MARCKS HOXA4 FAM107B HP1BP3 PPP6C CAP1 GTF3C4 MLPH WDFY3 UNCX SPMAP2 WDFY2 TWF2 STYXL1 FGD6 EBPL SPIN3 NKX3-2 SLC6A10PB
PKNOX1 BARHL2 MYL6 PECR IMMP1L BEND5 P2RY12 PARP9 TCF12 NFATC1 SLC11A1 PCGF1 BNIP1 KCTD20 ACTC1 DOCK2 MAGEA5P INSM1 IFRD1 FASTKD2 TUBA1C PAX6 IER2 SNRPB2 SLC8B1
VWA1 CDK2AP1 LRBA CLCN2 PRDM6 MAPKAP1 UBXN2B SMPD2 PTPRG RECQL ELP4 TGFBR1 SLC38A1 RPIA EPB41L5 GPR183 CLEC18A DECR1 UBTD2 FLOT1 FCGR3A COL28A1 PGK1 SNX24 SLC24A5
SUCLG1 HSD17B10 TAF12 DIS3 ANGPTL2 ADCY8 GHITM POTEA THBS3 ZNF660 UBE2L3 KCNMB2 MIMS2 MOB1A MALT1 PCDHGA3 MTPN BBS10 SOX8 FIRRE MNDA RAB26 GPR152 FCGR1BP ATG4A
PTBP3 MRPL42 PLA2G1B DOCK4 TMEM128 FPR1 MYL12A GATA4 RGP1 CCL20 EIF4G2 CD53 TBL1XR1 AFF4 ENY2 RPF1 NHEJ1 CSF2RA SMU1 SUCNR1 RADIL KALRN KRABD4 AJAP1 NSMCE1
ATPAF1 TPD52L2 CBR4 DEFB104A VPS37A GUCA2A ADCYAP1 THAP2 CD48 MFAP2 PGM3 LINC00602 CHMP3 SH3GLB1 HMOX1 ILKAP ENTPD1 TSSC4 TREM2 MIR99AHG STRN DPH5 VEZF1 PPIB AFAP1
EIF5A2 SELPLG SERPINB10 CCND1 TIPARP MEX3D PPP1R14A KLHL7 HIBADH POLR2C HLA-DMB COG3 EPB41 TREH PRPH DRG2 SEMA6D RSU1 CGB2 CACUL1 RIOX2 ENOX2 RNU12-2P CD69 DHX15
DDR1 ALKBH5 NOL3 DEFB128 TAGAP DPH3P1 NSFP1 RRP15 APOL5 OLR1 CCNJ ZNF7 ZNF528 IER5 TET1 ABTB3 APP CASD1 ANAPC10 CLEC18B TSLIG2 ZNF235 CASP6 PGAM2 SLC13A2
S100A3 DMTF1 ST8SIA4 MAGED2 APOC2 MMP7 POLK EIF2S1 RTTN HNRNPK AFF1 COQ8A TSTD2 CIAO2B WDR91 EXPH5 RBIS SYNRG NCBP2 BACH1 ZNF322P1 SEC22B MED30 BCL2A1 BCL7C
AK3 OLAH VPS4B SAMD5 RPL13AP17 TP53 UBE2I CNBP HECW2 CAPZB IRF7 NDUFS5P2 OSM RASSF4 GMFB ZNF286A TMEM45A LRRC37A4P LYRM4 CLGN PLCL1 CLEC4D RHBDL2 SYK MED21
RBBP9 CIMAP1D CHD7 MVB12B HOXB4 STAT5B CLYBL ZNF322 MTRR SF3B6 CHMP1B SSR2 HCK TBCCD1 ZNF324 SRSF10 LINC00260 SIAH2 DCAF7 SAMTOR PSME4 ZNFX1 HOXD3 PTBP1 KRTAP17-1
APOC1 CNN3 FLJ12825 GPR65 LOC220729 SLC35D2 NCBP1 PHB1 ZIC3 VAMP4 MYL7 SAMSN1 SESTD1 RBPJ LINC02381 SPRTN MAGEA8 SPG11 HSD11B2 HAVCR2 RNF146 SLC35B2 GDAP2 FRAT1 PLXNB2
SLC25A24 CXorf38 CECR2 AHDC1 ARHGAP12 INPP5K DTNBP1 TMEM25 GPX1P1 LAPTM5 MR1 YPEL4 BLZF1 LINC02873 TMEM235 TRMT13 BCL7A AKR1C4 FHL1 SMYD3 SLAIN2 RCN2 BAZ2B IFI30 CLEC7A
MED28 GM2A ETHE1 STX7 ELAVL2 KLC1 SOD2 H2BC18 ZSCAN9 NAPSB ADAM28 NT5C2 TBC1D5 TDP2 RNASE6 C3 NCF4 HDX POMP BMS1P20 METTL16 LIAS LST1 CDC42SE1 CLIC4
MYT1 RNF19A DHRS4-AS1 CRNKL1 MXI1 RMDN1 DACH1 MRPS5 FIBCD1 ERICH1 GPR63 ING5 HPSE CEBPG LINC00689 CEP76 TBC1D23 LYRM1 CHIT1 SUN2 SNAPC1 DDX31 TTLL10 HCCS FBXO28
SNRPB NAF1 MAPKAPK2 ERLIN2 GC BTG2 LOC730268 TYMP BAZ1A PLCD1 YTHDC2 MRPL21 TSN POLR2K RHBDD1 APBB1IP NLRC4 FIGNL2 ATL3 ASB1 BRWD1 CCNB1IP1 CCL4 ICE2 GMCL1
CXorf58 PABPC5 GNPDA1 IL1RN LINC02249 YOD1 WBP2 ACADM LAMA5 LINC01002 GOLGA5 BCL2L15 PIKFYVE HCAR3 APOBEC3C GTF3C3 RNASE2 TMC6 ELL AGO2 C19orf38 PTTG1IP FBXO30 KHDRBS1 ARHGEF25
GOLM1 RASGRP1 SGCA COX15 ZNF250 UGDH LOC100131785 SCAF11 MFAP4 RNF181 BMP2K METRN POPDC1 ZSCAN18 CMTR2 MIAT LOC171391 LRRN1 FSAF1 PHF6 TFB2M TMEM267 GHRLOS GNPAT LRAT
KCNA3 ABCC3 CCDC89 SLC7A7 BMP5 PHF23 NDP CCDC121 POLR2M TRIM36 TMX3 ZNF320 TMCO1 KCNN2 HSPB2 HPGDS CGGBP1 UFM1 LOC100132306 GTF2I SLC4A11 MRPL47 TMEM41A HEYL SNAP29
STK38L NDUFA9 TMEM273 RGS10 RPS4X S100A8 FAM221A STKLD1 ZNF93 FNDC5 NFKBIA TREM1 IL10RB-DT ATG12 LOC100288911 SLC27A2 CACNA1S CCR1 TAS2R41 PRKAB1 TCEA1 BLNK DBN1 DOLPP1 SEC11A
DNTTIP1 LCA5 WASL ZNF207 FERD3L EEA1 TLE1 UBE2D1 PLEKHA5 AZIN1 EIF4E GP6 ECD FYB1 IFT46 SMURF2 AP5M1 AIF1 SMN2 PLCH2 LOC440292 MRPS10 FCGR3B PCMTD1 ZNF345
TXN2 RTP2 UBE2R2 ZBTB10 S100A9 SPP1 PARG ANKRD37 ZNF731P LILRB4 CCL3 ICAM1 TYROBP APOO JMY PSMD5 P2RY6 TRA2A CD24 HERPUD1 CARNMT1 NFIB TRIM33 LAT2 SPAG9
LSM1 LEKR1 TP53INP1 MAPK1IP1L MIB1 BMI1 RTF2 GALNT12 RPL37 SLC31A1 CACNA2D4 SCARB2 OAZ2 ITGAX CDKN1C ARF4 MLLT10 PAX3 WNT1 ATP11C DTD1 RPL10L RPS7 MACROH2A2 PANX1
KGD4 KDM3A ATP5PB SLC9A1 C4orf33 ADAMTS17 JKAMP C1DP3 MARS2 ATAD2B TOP3B ACTN1 SNX6 EXOC5 SCIMP PPIL3 RPL7 TXNDC17 ARHGAP25 PSMB3 PRTG PCDHGA2 ARID2 HSBP1 INKA2
ZFP82 RBL2 GTF2H3 RPS20 GLRX3 ACO1 PIN4 STOML2 DUSP11 AOAH HNRNPLL STAT3 C11orf58 CD180 LOC100128922 SLC25A53 BNIP3 DEXI MAPK10 EDEM1 POT1 C4A SHQ1 ITGBL1 SLC47A1
BATF CCL3L1 TLR6 HOXB5 DNAJC13 ZNF654 C2orf76 NFIA PLEKHA8 IRX1 OGA FOXO3 GSC SNX30 RASAL3 LRRC39 SHPRH RER1 RPS3A CRIP1 RTCB ZNF442 BLOC1S6 ETV6 GLIDR
GPR34 ACY3 BTG1 SRMS CRKL CTSD LY96 IFT88 ZNF586 AHNAK CD68 ZNF619 LRPPRC TMEM87A MED20 PER2 MBTD1 NMD3 SPTY2D1 LOC554174 TFEC CFAP298 SLC15A3 CD5L SLC25A6
LTN1 LIMS1 ACOT13 SLC17A8 ANXA7 CD276 FBXO42 ATP11B NTAQ1 BBIP1 RAB2B SRGAP3 DDX59 HMG20B SLC25A20 TTLL9 EBF1 MCM9 ONECUT1 MTRFR LYPLA1 PLEKHA6 PTAFR ZNF503 ZNF469
ZDHHC22 ASF1A PCCA OR10AD1 C6orf120 NRAS PCDHB19P CCDC140 IRX2 KIRREL1 TRAPPC2B MIRLET7BHG EVI2A LHX1 MOSPD2 RPSA CAAP1 HID1 MBNL1 PIK3C3 ZNF526 LAMP2 LOC124685 TLR7 TEX35
OLFML2B FKBP7 TSG101 LINC01233 MANEAL CPN2 SYAP1 ZNF33A MEX3A CS ZNF669 SMIM12 HADHA PITPNC1 ROMO1 BUB3 ZNF451 PDZRN3 SDHAF3 PRPF18 MLH3 CD300LF INPP5D KICS2 CX3CR1
ELP3 TRAK2 CYTH4 LGALS9 SPG21 ZNF24 DCUN1D5 DOCK11 ALOX5AP FCGR2A RCL1 PCDHB18P INPP5B ARL5B LCP1 SLC38A2 MSRB1 CFL2 COL21A1 APOBEC3A IL18 RP1L1 TMEFF1 ZNF410 LMNA
NUDT5 PPP1R12A LOC100130171 EWSR1 UBA6 ENAH HLTF ARK2N PLEK RPS29 CD300A SPATA12 SPRING1 YIF1B HIVEP1 SRSF11 SQOR PPP1R2B PDCL2 PPP4R1 CTSC HCLS1 C1QL1 SMAD5 CD163
CASP1 SLU7 BIN2 YIPF6 SFPQ EGF CTSS TASOR FAM91A1 ABTB2 MINAR2 LMAN2 LILRA1 PRMT2IP SLC1A5 SEC61B ZNF543 RIPK3 MSX2 FAM162A GABARAP CARD9 KCTD18 ZNF561 GMNC
AQR FXYD2 ZFP90 ZCCHC8 PPP4R3B SLPI DRC3 PLS1 DGCR8 EVI2B PRR13 OSGEP ZCCHC10 MATR3 MSI2 BCS1L FNBP4 TRNAU1AP PROX1 BPI FUNDC1 GPATCH2 OR1L6 ZBTB8A EIF3I
SSR4 SORCS2 NR0B2 TNFRSF8 HSPA1L TRIM62 GNGT2 CD84 IL6 GJB2 FOLR2 ARHGAP31 COMMD10 DOCK8 RPS14 BBX SNHG5 CTAGE11P ACTL7B PPM1A IL38 GOLPH3L TMSB15B MUSK ARIH1
SERTAD2 SEZ6L H2BC5 LOC729088 DENND2D ZFP91 ZMPSTE24 MBOAT2 ZNF483 CFI SS18 VSIG4 ZSCAN29 SCG3 PPP1R36 CARMIL1 NIFK GUSBP1 NMRK1 PLPBP OR52L1 PREB DPYSL4 USO1 ZPLD1
EFNA3 KDM7A TMTC3 GFPT2 LSM2 TMED10 UTP20 ZNF862 CFAP77 NIN ARCN1 SPAST CTTN ZNF44 HFM1 WASHC4 NR1H2 PCDHGB2 ARRDC3 BPHL GRSF1 ATP6V0E1 ZNF616 HYLS1 SMG5
SRFBP1 MRPS28 CRTAC1 C3AR1 MEIS1 SEMA6C TPM4 RHNO1 ANXA4 ZNRF2 HOXC6 RNASET2 SLC16A9 TMEM169 MFSD1 NECAB3 CRYBB1 MIR9-2HG BCL10 HLA-L ZRANB2 TNFSF13 FAM117B MYO16 LAMC1
H4C6 CCDC126 NKAIN4 COQ9 CRIM1 OR8G1 CD40 YME1L1 C2CD5 VEGFA DELEC1 CXCL8 NSMCE2 CXCR2 TIA1 TPR LILRA4 CFAP20DC LOC100132356 NRROS ARHGAP45 TMEM81 DNAJB6 CH25H AURKAIP1
C1orf50 OAS1 TPT1 LOC645769 SNRPD2P1 NFXL1 KLF13 ZNF296 ATE1 PLEKHH3 SUSD3 MYO1F LIPA BCL2L1 PRPF38B SBSPON H2BC13 CCDC15 TTBK2 GCNT2 GBP1 SLFN11 MILR1 RIC8B ITGB1
MORF4L2 RICTOR NFIX ZDHHC6 OSBPL11 ACKR2 H2BC15 NTPCR ASB6 PABIR1 CBX1 CTAGE4 PDLIM5 RPE OSTF1 RILP GPBP1 LOC199882 GLUL B3GNT6 SLC19A2 POGLUT2 FCGR1A METAP2 S100A4
VAMP8 TOX3 SLC71A1 TMEM245 SMPD5 TSSK6 LOC730098 COX6B1 COPB2 ARHGAP30 TPRKB HDAC11 PHF20L1 TEX9 OR4P4 GALNT3 ZNF664 ZFX ZMYM2 RSAD2 TRIM8 NPTXR TEN1 SLC30A6 SRGN
OR8U9 RCN1 PRKX TMA16 UBQLN2 RFTN2 TMC3 HSPA2 CLEC9A OASL GOLGB1 CNEP1R1 ZNF766 RPS6 UBE2F SDHD TMEM168 CEBPA GCLC CARD17P GPT2 PSPH SGPL1 SLC10A7 NTRK1
RSRP1 UBE2B VMAC GPR137C HIGD1A RIN2 CCNG2 YPEL5 CD164 NPL TTI2 VIPR2 EPB41L4A-AS2 HOMER3 TEX19 ZSCAN30 ID1 LONRF1 DENND3 CREBRF DCTD POLR3B PTPRC FBXL4 ANAPC11
TNP1 CARD16 MIER1 PPIH TOMM22 DPH3 ADAM6 ZMYM6 SMUG1 MIR155HG LILRP2 ELP2 IFITM10 ARL13B IER3IP1 ZC2HC1A BTF3L4 CGRRF1 VPS29 NDUFS5P7 TOR1AIP2 YARS2 TTC21B CYP27A1 CYFIP1
HSD17B14 STARD7-AS1 MPHOSPH9 C2 ADAP2 PRPF40A MARCHF1 WNT5A SERP1 CD274 NOL10 ARL11 SPTLC1 FXR2 INTS2 GIMAP2 ZNF136 LNPEP MIS12 MAP2K6 ECT2L C1orf162 CSKMT CAPRIN1 ALDH18A1
HOXA7 TXNRD1 MREG CD86 SGTB LOC391722 SMARCA5 TGDS MBTPS1 ARPP19 MINPP1 CNOT4 HYCC1 CTAG1B GALNT4 ING3 UBXN7 LANCL2 ENG KIAA1755 PCNT EFNA4 PIRT APOBR CREB1
COQ5 SMIM15 VPS35 SMARCAD1 CHCHD2P6 IGF1R C11orf52 TNFRSF10C MLLT11 EIF4EBP2 MKLN1 TMEM68 DCAF8L1 MYH11 SLC26A2 XPO1 ARL4C RBM25 ACTR8 POC5 CHCHD2 ITIH6 PABPN1 ST14 BFAR
H2BC6 TUT7 OLFML3 TENT2 CAV2 VASP B4GALT1 ZFC3H1 GJA3 TOR4A ZNF280D ZYG11B FNBP1L PLP1 STK4 CD14 CRSP8P HBG2 SNRNP27 POC1B MOSPD1 ZNF292 RNASE10 PRMT9 SCIN
CNGA3 TEAD2 TARS1 MGP H2BC7 XRRA1 NBR1 RPS23 SERPIND1 ODR4 BPGM LINC02909 RNF149 VRK3 P2RY13 SNRPD2 PDE3B LUC7L MSN COL8A2 PLXNB1 CEP44 SLC28A1 MYH7 PHEX
AIDA PAPOLA NOX1 TLR4 ZNF101 COMMD1 SSR3 CHRAC1 WDFY4 L3MBTL4 FARS2 GAB1 XPOT C1QA EXOC6 SERPINB1 NDUFA7 CACNA2D1 CASP5 KLHL17 SFRP4 LOC154761 MAB21L1 SUPT20H DUSP1
SIGLEC8 DDX3Y ANXA5 TAS2R5 DNAJC24 EYA3 PIBF1 PRMT1 NAA30 TUBAP2 CFAP96 APOL3 SP4 OFD1 CD46 CFAP20 GPNMB SELENOK NUFIP1 CNOT7 STC2 PCNP C1QB HMGN1 SPAG7
PDSS2 PIK3R4 LARP7 PTPN21 IRAK1BP1 APOBEC2 ZIC5 NBPF1 QTRT2 LOC100129492 DIPK2A LONP2 PEDS1-UBE2V1 SLC16A3 C16orf89 PLVAP HADH INTS6 ADSL HES2 DMAC2 FER NLK NCF1C ONECUT3
PDCD6IP FOXA2 KCTD5 IL1R2 MRPS16 NDRG3 COPZ2 LOC100288908 LINC00926 ZFTA RIMOC1 SLC25A32 GOLGA7 MFN1 TSLIG3B CERS1 AGPAT1 CIITA CRIPT PRDM7 MYOC TEX13B CYP39A1 C15orf40 C1QL4
ZFP36 PTGER4P2-CDK2AP2P2 NANOS2 DPH6 FBXO8 UBR2 CBX8 NTNG2 NOSIP ARFGEF2 TAF1A ZC3H7A ZBTB7B BTBD3 TLR1 SEC61A1 ATG2B TPT1-AS1 SELENOF TIPE2 KANK1 MAML1 CCDC50 HLA-DRA ZNF253
OMD SIGLEC9 SEPSECS HLA-DPA1 APAF1 NRN1L C9orf57 PIGA SLC22A13 FRG1 SEMA3D RAB9BP1 H2BC8 ZBTB16 EIF4A3 H2BC26 MRO SLC2A1 HFE MIX23 TMEM144 LPIN1 LOC100240735 KLHDC8A DHX35
RPS11 DPY30 ZIC1 DYNC1I2 SLC37A2 ADGRA3 RFX7 SNAPC3 RBAK DAP3 ERCC1 HJV SFR1 PROSER1 CEP170 ATPAF2 UTP11 SCRN2 ATP5PF ODAD1 UBE2N DAND5 HSD17B3 HNRNPKP3 ALDH3A2
PBX4 AGFG2 KIF5B SPATA1 NUP42 NBN TEX101 DHRS7 WAPL GSTK1 COX8C MESTIT1 ARID4B PTPN13 DST GDPGP1 WDR4 RHBDF2 GATAD1 NOC3L CSNK1E EPB41L4A LINC01547 LOC646890 OMA1
KANSL1L IRX2-DT LIX1L H4C11 GMFG HDAC4 DCAF5 C1D H2BC17 OTUD3 LPAR6 CFHR3 OGN IRF3 AASDH SPO11 HERC2P4 MEX3B CDR1 ORC2 RAD1 TMEM87B KCNK3 CHRNA3 LSM7
DYNC1LI1 MED27 RPGR CCDC88B LOC100287728 HLA-F AADAT TRMT1L SLC13A4 EIF1AX APOE RPLP2 TMEM184B ZNF334 INO80D TINAGL1

Gene list: caudal (posterior) extramural migratory stream
